Organism: Homo sapiens
Source: Harmonizome dataset HMDB Metabolites of Enzymes
Set type: metabolite
Association: protein-metabolite associations by manual literature curation
Measurement: association by literature curation

Genes (39):
B3GALT5, B3GNT5, CD1A, CD1B, CD1C, CD1D, CD1E, CPTP, GBA2, GBGT1, GLTP, GLTPD2, GM2A, GPAA1, LBP, NPC2, PIGA, PIGB, PIGC, PIGF, PIGG, PIGH, PIGK, PIGL, PIGM,
PIGN, PIGO, PIGP, PIGQ, PIGS, PIGT, PIGU, PIGV, PIGW, PIGX, PIGY, PIGZ, PLEKHA8, PLEKHA8P1

Set: Ganglioside GD2 (d18:1/18:1(11Z))
Link: http://www.hmdb.ca/metabolites/HMDB11853
